# Zona pellucida domain, conserved site

Organism: Homo sapiens
Source: Harmonizome dataset InterPro Predicted Protein Domain Annotations
Set type: protein domain
Association: protein-protein domain associations by sequence similarity to domain signatures
Measurement: association by computational motif search

Genes (10):
ZP4, ZP2, DMBT1, ZP1, TECTA, GP2, ZP3, TECTB, UMOD, TGFBR3

Link: https://www.ebi.ac.uk/interpro/entry/IPR017977
